GO term: solute:inorganic anion antiporter activity
Species: Canis lupus familiaris
Database: Gene Ontology annotations
Description: Enables the transfer of a solute or solutes from one side of a membrane to the other according to the reaction: inorganic anion(out) + solute(in) = inorganic anion (in) + solute(out).
Identifier: GO:0005452
Synonyms: inorganic anion exchanger activity
Parent terms: is a antiporter activity
Child terms with annotated genes: organophosphate:phosphate antiporter activity (6); sulfate:bicarbonate antiporter activity (1); chloride:proton antiporter activity (2); chloride:bicarbonate antiporter activity (13); sulfate:chloride antiporter activity (1)
Aspect: molecular function
Evidence codes: IEA electronic annotation

Genes annotated directly: enables, IEA (16):
- CELSR3 (cadherin EGF LAG seven-pass G-type receptor 3)
- SLC22A11 (solute carrier family 22 member 11)
- SLC22A6 (solute carrier family 22 member 6)
- SLC25A14 (solute carrier family 25 member 14)
- SLC26A2 (solute carrier family 26 member 2)
- SLC26A9 (solute carrier family 26 member 9)
- SLC4A1 (solute carrier family 4 member 1)
- SLC4A10 (solute carrier family 4 member 10)
- SLC4A11 (solute carrier family 4 member 11)
- SLC4A2 (solute carrier family 4 member 2)
- SLC4A3 (solute carrier family 4 member 3)
- SLC4A4 (solute carrier family 4 member 4)
- SLC4A5 (solute carrier family 4 member 5)
- SLC4A7 (solute carrier family 4 member 7)
- SLC4A8 (solute carrier family 4 member 8)
- SLC4A9 (solute carrier family 4 member 9)

Further genes annotated to more specific terms (14):
CLCN3 CLCN7 LOC490131 SLC25A23 SLC25A41 SLC26A1 SLC26A11 SLC26A4 SLC26A5 SLC26A7 SLC26A8 SLC37A1 SLC37A2 SLC37A4
